Relations of Homo sapiens SP8 in curated interaction databases, through Pathway Commons

SP8 interacts with HEYL (IntAct/BioGRID) [PMID 20211142]; OTUD4 (BioGRID) [PMID 31138677]; SDCBP (IntAct) [PMID 26787460]; ZNF273 (IntAct/BioGRID) [PMID 20211142]; ZNF519 (IntAct/BioGRID) [PMID 20211142].